glutamyl-tRNA(Gln) amidotransferase complex
Canis lupus familiaris, Gene Ontology annotations

A protein complex that possesses glutamyl-tRNA(Gln) amidotransferase activity, and therefore creates Gln-tRNA by amidating Glu-tRNA; usually composed of 3 subunits: A, B, and C. Note that the C subunit may not be required in all organisms.

Identifier: GO:0030956
Parent terms: is a intracellular protein-containing complex; is a catalytic complex
Aspect: cellular component
Evidence codes: IBA biological aspect of ancestor; IEA electronic annotation

Genes annotated directly (3):
- GATB (glutamyl-tRNA amidotransferase subunit B): part of, IEA
- GATC (glutamyl-tRNA amidotransferase subunit C): part of, IBA; IEA
- QRSL1 (glutaminyl-tRNA amidotransferase subunit QRSL1): part of, IEA; IBA
